MP_ABSENT_AMNION
Mus musculus, MSigDB 2026.2.Mm, Mammalian Phenotype Ontology

absence of the thin innermost layer of the extraembryonic membranes that contains the amniotic fluid; the membrane forms a closed sac in which the embryo and later, the fetus, is suspended and protected

Exact source: MP:0005030

Members (23):
Cubn Taf13 Acvr1 Paxip1 Gnpnat1 Cul3 Rbm14 Sumo2 Snai1 Palb2 Nodal Nhlrc2 Smad2 Amn Wnt3 Hnf4a Ctdnep1 Dhx9 Lin9 Mtch2 Trim59 Hsp90b1 Dab2
